Organism: Homo sapiens
Source: Probes & Drugs

Targets (4):
- DERA (deoxyribose-phosphate aldolase): inhibitor; covalent
- TRPA1 (transient receptor potential cation channel subfamily A member 1): activator; biochemical pActivity 4.8
- MAPK1 (mitogen-activated protein kinase 1): biochemical pActivity 4.8
- ALDH2 (aldehyde dehydrogenase 2 family member): inhibitor

Compound: CROTONALDEHYDE
